Organism: Homo sapiens
Source: Rat Genome Database disease ontology annotations
Evidence codes: EXP inferred from experiment; IAGP association of genotype and phenotype; ISS sequence or structural similarity

Genes annotated directly (1):
- SLC19A3 (solute carrier family 19 member 3): EXP from CTD PMID:15871139; IAGP from ClinVar; IAGP from OMIM; 19 more

Disease: biotin-responsive basal ganglia disease
A basal ganglia disease that is characterized by recurrent subacute encephalopathy, has symptom confusion, has symptom seizure, has symptom ataxia, has symptom dystonia, has symptom supranuclear facial palsy, has symptom external ophthalmoplegia, and has symptom dysphagia.
Identifier: DOID:0050659
Synonyms: BBGD; BBTGD; biotin ganglia disease, biotin-thiamine responsive; biotin-thiamine-responsive basal ganglia disease; BTBGD; encephalopathy, thiamine-responsive
Parent terms: is a basal ganglia disease
